GO term: mitochondrial ribosome binding
Species: Schizosaccharomyces pombe
Database: Gene Ontology annotations
Description: Binding to a mitochondrial ribosome.
Identifier: GO:0097177
Parent terms: is a ribosome binding
Child terms with annotated genes: mitochondrial large ribosomal subunit binding (1); mitochondrial small ribosomal subunit binding (1)
Aspect: molecular function
Evidence codes: EXP inferred from experiment; IBA biological aspect of ancestor; IDA direct assay

Genes annotated directly (4):
- guf1 (GTPase GUF1): enables, IBA
- mtf2 (translation protein): contributes to, EXP PMID:38499152
- mti2 (translation initiation factor IF-2Mt): enables, EXP PMID:31350787; IDA PMID:40427588
- mti3 (mitochondrial translation initiation factor): enables, EXP PMID:31350787

Further genes annotated to more specific terms (2):
- mrh5 (RNA helicase)
- mba1 (respiratory complex assembly protein)
